RNA polymerase I cis-regulatory region sequence-specific DNA binding
Mus musculus, Gene Ontology annotations

Binding to a specific upstream regulatory DNA sequence (transcription factor recognition sequence or binding site) located in cis relative to the transcription start site (i.e., on the same strand of DNA) of a gene transcribed by RNA polymerase I. RNA polymerase I elements are referred to either enhancers or upstream control element (UCE, or alternately referred to as the upstream element).

Identifier: GO:0001165
Parent terms: is a RNA polymerase I transcription regulatory region sequence-specific DNA binding
Aspect: molecular function
Evidence codes: ISO sequence orthology

Genes annotated directly (1):
- Ubtf (upstream binding transcription factor, RNA polymerase I): enables, ISO
